# flavonol 3-sulfotransferase activity

Organism: Canis lupus familiaris
Source: Gene Ontology annotations
Aspect: molecular function
Evidence codes: IEA electronic annotation

Catalysis of the reaction: 3'-phospho-5'-adenylyl sulfate + quercetin = adenosine 3',5'-diphosphate + H+ + quercetin 3-sulfate.

Genes annotated directly (1):
- SULT1E1 (sulfotransferase family 1E member 1): enables, IEA

Identifier: GO:0047894
Synonyms: 3'-phosphoadenylyl-sulfate:quercetin 3-sulfotransferase activity; flavonol 3-sulphotransferase activity
Parent terms: is a sulfotransferase activity
